budding: decreased rate
Saccharomyces cerevisiae S288C, Saccharomyces Genome Database phenotype annotations

The formation of a bud, which develops into a daughter cell during asexual reproduction.

Genes whose perturbation gives this phenotype (1):
- STE12 (homeodomain family transcription factor STE12): null, classical genetics, galactose-containing media, slower rate of bud formation in filamentous growth inducing conditions PMID:32079658
